Organism: Homo sapiens
Source: Human Phenotype Ontology gene annotations

Genes with this phenotype in their diseases (1):
- RECQL4 (RecQ like helicase 4): Baller-Gerold syndrome (OMIM:218600)

Phenotype: Anomalous splenoportal venous system
Identifier: HP:0005201
Parent terms: is a Abnormal portal venous system morphology
